Set: ELEVATED CIRCULATING CREATINE KINASE CONCENTRATION
Species: Homo sapiens
Database: Enrichr library ClinVar 2025
Set type: genes associated with a disease
Resource: https://www.ncbi.nlm.nih.gov/clinvar/

Genes (11):
- ANO5 (anoctamin 5)
- BAG3 (BAG cochaperone 3)
- CAV3 (caveolin 3)
- DMD (dystrophin)
- GAA (alpha glucosidase)
- GDAP1 (ganglioside induced differentiation associated protein 1)
- LAMA2 (laminin subunit alpha 2)
- PYGM (glycogen phosphorylase, muscle associated)
- RYR1 (ryanodine receptor 1)
- SSUH2 (ssu-2 homolog)
- TCAP (titin-cap)
